Organism: Xenopus tropicalis
Source: Gene Ontology annotations
Aspect: biological process
Evidence codes: IBA biological aspect of ancestor

Genes annotated directly (1):
- lyn (LYN proto-oncogene, Src family tyrosine kinase): involved in, IBA

Further genes annotated to more specific terms (1):
- batf (basic leucine zipper transcription factor, ATF-like)

GO term: dendritic cell differentiation
The process in which a precursor cell type acquires the specialized features of a dendritic cell. A dendritic cell is a leukocyte of dendritic lineage specialized in the uptake, processing, and transport of antigens to lymph nodes for the purpose of stimulating an immune response via T cell activation.
Identifier: GO:0097028
Parent terms: is a mononuclear cell differentiation
Child terms with annotated genes: myeloid dendritic cell differentiation (1)
